# D-glucose:sodium symporter activity

Organism: Danio rerio
Source: Gene Ontology annotations
Aspect: molecular function
Evidence codes: ISS sequence or structural similarity

Enables the transfer of a solute or solutes from one side of a membrane to the other according to the reaction: D-glucose(out) + Na+(out) = D-glucose(in) + Na+(in).

Genes annotated directly (1):
- slc60a2b (solute carrier family 60 member 2b): enables, ISS

Identifier: GO:0005412
Synonyms: glucose:sodium symporter activity; sodium/glucose symporter activity
Parent terms: is a carbohydrate:monoatomic cation symporter activity; is a solute:sodium symporter activity; is a D-glucose transmembrane transporter activity
